Organism: Homo sapiens
Source: ChEA3 tissue library, heart
Content: genes co-expressed with the factor in samples of this tissue

Co-expressed genes (300):
GON4L, ECD, SMYD4, TRMT10B, SYNRG, TRAPPC2, ZFYVE26, ZNF234, RBSN, PAXIP1, ZNF318, PHF12, ZNF101, MAPKAPK5, C12orf43, THOC5, SECISBP2, GFOD2, CEP89, CHD2, MED17, HPS4, EMSY, ZNF587, HINFP,
NOL9, TCTN1, TERF2, INPP4A, MAP3K4, THRAP3, RBM28, PRDM15, TMEM192, CRYZL1, GIGYF2, GPALPP1, USP8, NOM1, FAM120B, ZNF3, HTT, CEP104, ANKRD17, TAMM41, NUP98, TMCC1, ZNF445, APPL2, TLK2,
KIN, ZNF621, C15orf40, ZNF426, SETD2, KANSL1, SEC24B, TADA2A, TNRC6A, DNAJC16, ARHGEF11, SOCS7, LRRC57, ZNF236, PHF20, GEMIN5, SCAF8, UBR5, PARN, TENT2, TFDP2, ZNF431, S100PBP, ZNF623, ZNF592,
DROSHA, ZNF430, TCEANC2, ZNF557, SUDS3, USP7, SENP2, ELP3, ZNF16, RFFL, PIK3C3, MTOR, CEP95, ZSCAN29, PHACTR4, MAGI1, NUP88, KMT5B, CEP112, TIMM10B, DCAF1, USP4, ERC1, TUBGCP4, IFT172,
ARNT, RBM26, ECPAS, CHD6, ATXN2, ZNF207, ANGEL2, ZNF250, FAM193A, COA7, SLC4A1AP, TRAPPC10, SCO1, UBE4A, LATS1, ANAPC5, CEP43, TTC17, ZSCAN25, ZNF669, FOXJ3, C8orf44, ZKSCAN3, ZNF562, POLR2D,
RPL32P3, RUFY2, MED1, CDK5RAP2, PKP4, DDX55, PHAF1, CRCP, CSPP1, CDK13, RFT1, TPP2, PARP6, SPG11, CYB5R5, TGFBRAP1, DDHD2, DMTF1, ZKSCAN5, AFF1, NOL8, MBD5, GATAD2B, NCOA6, ZNF226,
NCBP1, BCAS3, RABEP1, GPATCH8, PARP11, RAD54L2, MITD1, FAM221A, SNIP1, LARS1, RBM23, SUPT20H, UNC13B, ZNF788P, ZNF568, RBBP5, METTL2A, RBM33, NIPBL, BAZ1B, MDM4, ICE1, RNF111, PRPF8, SCYL3,
OTULIN, NPHP3, TUT4, PIK3R4, RUFY3, ZXDC, FKBP15, CHD8, DDX19A, ZNF532, WAC, UBN2, MRTFB, ZCCHC4, OXNAD1, R3HDM1, MRPL42, HIF1AN, ALS2, ZNF510, GINS3, DHX8, ZNF577, WDFY2, CENPC,
TNKS, ZNF507, NCBP3, ZNF527, SMAD2, SLC25A21, KLC1, XPO7, USP25, DYRK1A, PPWD1, VEZT, CBFA2T2, ICE2, NAA16, DEPDC5, SSBP2, AGO3, KRIT1, USP48, HBS1L, CHAF1B, OGT, ZNF329, MTO1,
REPS1, GTF3C3, MTPAP, CTCF, METTL21A, UIMC1, NUB1, SENP5, WDR20, RSPH3, BCL2L14, ETV3, ATP6V0A2, ZSCAN30, TCHP, SP1, U2SURP, ODR4, ZFP82, HEATR6, ZFC3H1, MEIOC, BMPR1A, COG3, HAP1,
COX15, ZNF26, ZNF606, TFIP11, PCDHGB7, DCTN4, AHCTF1, HIVEP1, RPRD2, STAG3L5P, DNAH1, SPTAN1, SIN3A, ZNF548, KBTBD2, ZNF793, ZNF407, GK5, LUC7L, PACRGL, CAMSAP2, PDE12, ZPR1, RMP64, MSL2,
MSH3, MCM9, ZNF394, NCOR1, FBXO42, ARFGEF1, PUS10, LINC02210, SLC60A2, ELF2, NR2C2, TMEM131, ASH1L, IPO8, RREB1, METTL2B, OR7D2, DCAF10, N4BP1, TNRC6C, RNF34, ZNF554, RNF168, ZNF134, ALG9

Transcription factor: ZNF7 (zinc finger protein 7)
